# signal recognition particle binding

Organism: Sus scrofa
Source: Gene Ontology annotations
Aspect: molecular function
Evidence codes: IBA biological aspect of ancestor; IEA electronic annotation

Binding to a signal recognition particle.

Genes annotated directly (6):
- DERL2 (derlin 2): enables, IBA; IEA
- DERL3 (derlin 3): enables, IBA; IEA
- RHBDD2 (rhomboid domain containing 2): enables, IBA
- SRP68 (signal recognition particle 68): enables, IEA
- SRP72 (signal recognition particle 72): enables, IEA
- SRPRA (SRP receptor subunit alpha): enables, IEA

Identifier: GO:0005047
Parent terms: is a ribonucleoprotein complex binding
